ISOORIENTIN
Homo sapiens, Probes & Drugs

Targets (10):
- POLB (DNA polymerase beta): biochemical pActivity 5.35
- L3MBTL1 (L3MBTL histone methyl-lysine binding protein 1): biochemical pActivity 4.8
- APEX1 (apurinic/apyrimidinic endodeoxyribonuclease 1): biochemical pActivity 5.5
- MEN1 (menin 1): biochemical pActivity 4.7
- GAA (alpha glucosidase): biochemical pActivity 4.95
- KDM4E (lysine demethylase 4E): biochemical pActivity 4.85
- FBXO3 (F-box protein 3): biochemical pActivity 4.65
- KMT2A (lysine methyltransferase 2A): biochemical pActivity 4.7
- MAPT (microtubule associated protein tau): biochemical pActivity 5.95
- TGR: biochemical pActivity 4.3
